# cone cell pedicle

Organism: Mus musculus
Source: Gene Ontology annotations
Aspect: cellular component
Evidence codes: IDA direct assay; ISO sequence orthology

A specialized axon terminus which is produced by retinal cone cells. Pedicles are large, conical, flat end-feet (8-10 micrometers diameter) of the retinal cone axon that lie more or less side by side on the same plane at the outer edge of the outer plexiform layer (OPL).

Genes annotated directly (5):
- Hcn3 (hyperpolarization-activated, cyclic nucleotide-gated K+ 3): located in, ISO
- Mpp4 (membrane protein, palmitoylated 4 (MAGUK p55 subfamily member 4)): located in, IDA PMID:15914641
- Pclo (piccolo (presynaptic cytomatrix protein)): located in, ISO
- Rapgef4 (Rap guanine nucleotide exchange factor (GEF) 4): located in, ISO
- Slc32a1 (solute carrier family 32 (GABA vesicular transporter), member 1): located in, IDA (part of retinal cone cell) PMID:12115694

Identifier: GO:0044316
Synonyms: cone pedicle
Parent terms: is a axon terminus
